CENP-A containing chromatin assembly
Canis lupus familiaris, Gene Ontology annotations

The formation of chromatin containing the histone H3 variant CENP-A to form centromeric chromatin. This specialised chromatin occurs at centromeric region in point centromeres, and the central core in modular centromeres.

Identifier: GO:0034080
Synonyms: CENP-A containing nucleosome assembly at centromere; centromere-specific histone exchange; centromeric DNA replication-independent nucleosome assembly; DNA replication-independent nucleosome assembly at centromere
Parent terms: is a chromatin organization; part of kinetochore assembly
Aspect: biological process
Evidence codes: IBA biological aspect of ancestor; IEA electronic annotation

Genes annotated directly (1):
- CENPI (centromere protein I): involved in, IEA; IBA

Genes annotated directly: involved in, IEA (4):
CENPA CENPN CENPP ITGB3BP

Genes annotated directly: involved in, IBA; IEA (4):
- HJURP (Holliday junction recognition protein)
- OIP5 (Opa interacting protein 5)
- NASP (nuclear autoantigenic sperm protein)
- MIS18A (MIS18 kinetochore protein A)
